Organism: Homo sapiens
Source: GeneSigDB
Tissue: Leukemia
Study organism: Human
Platform: Custom cDNA Array
Source paper: PMID 17571080, SuppTable2c1

Genes (73):
JUND VIM CSNK2A2 JAG1 WT1 IRF4 THBS4 EPHA1 PIM1 COX6A1 EMP1 LCN2 ESR1 CCND3 WRN MAPK10 PPP2CA NOS2 NME2 KRT13 CTTN GJA4 RAD51D PDGFRL IGFBP1
FAP RHOA FGFR1 BCL2 GAS2 MMP9 E2F5 ETV6 TIMP3 JUN VCAM1 MSX1 ERBB4 PTPRB PTP4A2 IFIT1 PBX3 LYN XIAP GAPDH PLAU HCK WNT5A ADK ITGA6
SDC2 EGF VIP ADGRE5 CASP1 IRF2 TIAM1 NFKBIA ITGAX PLEK PRKCD EML1 SNRPA1 JAK1 THBS1 PSEN2 MET SF1 ACTB ACKR3 POSTN SKAP1 PCDH1

Supplementary Table 2c. Differentially expressed genes that were present in both the cDNA and Pathway microarrays

Signature: Leukemia_Sun07_90genes
